# Smad5  (SMAD family member 5)

Organism: Mus musculus
Source: TransmiR v3, literature

Activated microRNAs (3):
- mmu-mir-23a: PMID 25476774
- mmu-mir-24-2: PMID 25476774
- mmu-mir-27a: PMID 25476774
